# TFEC (transcription factor EC)

Organism: Homo sapiens
Source: RegNetwork

Targets (4):
- MITF (melanocyte inducing transcription factor)
- TFE3 (transcription factor binding to IGHM enhancer 3)
- TFEB (transcription factor EB)
- TFEC (transcription factor EC)
